Disease: endometrial carcinoma
Species: Xenopus tropicalis
Database: Alliance of Genome Resources disease annotations
Description: A endometrial cancer that is located in the tissue lining the uterus.
Identifier: DOID:2871
Synonyms: carcinoma of endometrium; carcinoma of the endometrium; endometrial carcinomas; endometrioid carcinoma of female reproductive system; endometrium carcinoma; endometrium carcinomas
Parent terms: is a endometrial cancer; is a carcinoma
Child terms with annotated genes: uterine corpus endometrial carcinoma (1); Endometrioid Carcinomas (21)
Evidence codes: IEA electronic annotation

Associated genes (76):
- apc (adenomatous polyposis coli): implicated via orthology, IEA based on APC (Hsa)
- areg (Amphiregulin): marker via orthology, IEA based on AREG (Hsa)
- atp7b (ATPase, Cu++ transporting, beta polypeptide): marker via orthology, IEA based on ATP7B (Hsa)
- aurka (aurora kinase A): marker via orthology, IEA based on AURKA (Hsa)
- aurkb (aurora kinase B): marker via orthology, IEA based on AURKB (Hsa)
- birc5 (baculoviral IAP repeat containing 5): marker via orthology, IEA based on BIRC5 (Hsa)
- bmp4 (bone morphogenetic protein 4): marker via orthology, IEA based on BMP4 (Hsa)
- braf (B-Raf proto-oncogene, serine/threonine kinase): implicated via orthology, IEA based on BRAF (Hsa)
- bsg (basigin (Ok blood group)): marker via orthology, IEA based on BSG (Hsa)
- ca9 (carbonic anhydrase IX): marker via orthology, IEA based on CA9 (Hsa)
- ccnb1 (cyclin B1): marker via orthology, IEA based on CCNB1 (Hsa)
- ccnb1.2 (cyclin B1 gene 2): marker via orthology, IEA based on CCNB1 (Hsa)
- ccne1 (cyclin E1): marker via orthology, IEA based on CCNE1 (Hsa)
- cd82 (CD82 molecule): marker via orthology, IEA based on CD82 (Hsa)
- cdh1 (cadherin 1, type 1): marker via orthology, IEA based on CDH1 (Hsa)
- cdh13 (cadherin 13): implicated via orthology, IEA based on CDH13 (Hsa)
- cdh3 (cadherin 3): marker via orthology, IEA based on CDH1 (Hsa)
- cdk2 (cyclin-dependent kinase 2): marker via orthology, IEA based on CDK2 (Hsa)
- cdkn1b (cyclin-dependent kinase inhibitor 1B (p27, Kip1)): marker via orthology, IEA based on CDKN1B (Hsa)
- chek2 (checkpoint kinase 2): implicated via orthology, IEA based on CHEK2 (Hsa)
- ctnnb1 (catenin beta 1): implicated via orthology, IEA based on CTNNB1 (Hsa)
- daxx (death-associated protein 6): marker via orthology, IEA based on DAXX (Hsa)
- dnmt1 (DNA methyltransferase 1): marker via orthology, IEA based on DNMT1 (Hsa)
- egfr (epidermal growth factor receptor): marker via orthology, IEA based on EGFR (Hsa)
- erap1 (endoplasmic reticulum aminopeptidase 1): marker via orthology, IEA based on ERAP1 (Hsa)
- erbb2 (erb-b2 receptor tyrosine kinase 2): marker via orthology, IEA based on ERBB2 (Hsa)
- erbb3 (erb-b2 receptor tyrosine kinase 3): marker via orthology, IEA based on ERBB3 (Hsa)
- erbb4 (erb-b2 receptor tyrosine kinase 4): marker via orthology, IEA based on ERBB4 (Hsa)
- esr1 (estrogen receptor 1): marker via orthology, IEA based on ESR1 (Hsa)
- fgf7 (fibroblast growth factor 7): marker via orthology, IEA based on FGF7 (Hsa)
- fgfr2 (fibroblast growth factor receptor 2): implicated via orthology, IEA based on FGFR2 (Hsa)
- grb2 (growth factor receptor bound protein 2): marker via orthology, IEA based on GRB2 (Hsa)
- gsk3b (glycogen synthase kinase 3 beta): marker via orthology, IEA based on GSK3B (Hsa)
- hdac3 (histone deacetylase 3): marker via orthology, IEA based on HDAC3 (Hsa)
- hras (HRas proto-oncogene, GTPase): marker via orthology, IEA based on HRAS (Hsa)
- inha (inhibin subunit alpha): marker via orthology, IEA based on INHA (Hsa)
- inhba (inhibin subunit beta A): marker via orthology, IEA based on INHBA (Hsa)
- jun (jun proto-oncogene): marker via orthology, IEA based on JUN (Hsa)
- kdr (kinase insert domain receptor): marker via orthology, IEA based on KDR (Hsa)
- kiss1 (kisspeptin): marker via orthology, IEA based on KISS1 (Hsa)
- kras (KRAS proto-oncogene, GTPase): implicated via orthology, IEA based on KRAS (Hsa)
- lnpep (leucyl/cystinyl aminopeptidase): marker via orthology, IEA based on LNPEP (Hsa)
- LOC100489735 (matrix metalloproteinase-18): marker via orthology, IEA based on MMP8 (Hsa)
- LOC100491547 (matrix metalloproteinase-18): marker via orthology, IEA based on MMP8 (Hsa)
- mapk1 (mitogen-activated protein kinase 1): marker via orthology, IEA based on MAPK1 (Hsa)
- mmp1 (matrix metallopeptidase 1): marker via orthology, IEA based on MMP8 (Hsa)
- mmp9.2 (matrix metallopeptidase 9 gene 2): marker via orthology, IEA based on MMP9 (Hsa)
- msh3 (mutS homolog 3): implicated via orthology, IEA based on MSH3 (Hsa)
- ncoa1 (nuclear receptor coactivator 1): marker via orthology, IEA based on NCOA1 (Hsa)
- ncor2 (nuclear receptor corepressor 2): marker via orthology, IEA based on NCOR2 (Hsa)
- nkx2-1 (NK2 homeobox 1): implicated via orthology, IEA based on NKX2-1 (Hsa)
- nos3 (nitric oxide synthase 3): marker via orthology, IEA based on NOS3 (Hsa)
- pdgfra (platelet derived growth factor receptor alpha): marker via orthology, IEA based on PDGFRA (Hsa)
- pdgfrb (platelet-derived growth factor receptor, beta polypeptide): marker via orthology, IEA based on PDGFRB (Hsa)
- pik3r1 (phosphoinositide-3-kinase regulatory subunit 1): implicated via orthology, IEA based on PIK3R1 (Hsa)
- pole (polymerase (DNA directed), epsilon, catalytic subunit): implicated via orthology, IEA based on POLE (Hsa)
- prkca (protein kinase C, alpha): marker via orthology, IEA based on PRKCA (Hsa)
- pten (phosphatase and tensin homolog): implicated via orthology, IEA based on PTEN (Hsa)
- ptgs1 (prostaglandin-endoperoxide synthase 1): marker via orthology, IEA based on PTGS1 (Hsa)
- ptk2 (protein tyrosine kinase 2): marker via orthology, IEA based on PTK2 (Hsa)
- rassf1 (Ras association domain family member 1): implicated via orthology, IEA based on RASSF1 (Hsa)
- runx3 (RUNX family transcription factor 3): implicated via orthology, IEA based on RUNX3 (Hsa)
- smad4 (SMAD family member 4): implicated via orthology, IEA based on SMAD4 (Hsa) | marker via orthology, IEA based on SMAD4 (Hsa)
- sparc (secreted protein, acidic, cysteine-rich (osteonectin)): implicated via orthology, IEA based on SPARC (Hsa)
- st14 (suppression of tumorigenicity 14): marker via orthology, IEA based on ST14 (Hsa)
- tes (testin LIM domain protein): marker via orthology, IEA based on TES (Hsa)
- tff3 (trefoil factor 3, gene 1): marker via orthology, IEA based on TFF1 (Hsa)
- timp1 (TIMP metallopeptidase inhibitor 1): marker via orthology, IEA based on TIMP1 (Hsa)
- timp2 (TIMP metallopeptidase inhibitor 2): marker via orthology, IEA based on TIMP2 (Hsa)
- timp4 (TIMP metallopeptidase inhibitor 4): marker via orthology, IEA based on TIMP4 (Hsa)
- tp53 (tumor protein p53): marker via orthology, IEA based on TP53 (Hsa) | implicated via orthology, IEA based on Tp53 (Rno)
- wif1 (WNT inhibitory factor 1): marker via orthology, IEA based on WIF1 (Hsa)
- wnt2 (Wnt family member 2): marker via orthology, IEA based on WNT2 (Hsa)
- wnt4 (Wnt family member 4): marker via orthology, IEA based on WNT4 (Hsa)
- wnt5a (Wnt family member 5A): marker via orthology, IEA based on WNT5A (Hsa)
- ywhaq (tyrosine 3-monooxygenase/tryptophan 5-monooxygenase activation protein theta): marker via orthology, IEA based on SFN (Hsa)

Further genes annotated to more specific terms (16):
- brca2 (BRCA2, DNA repair associated)
- angpt1 (angiopoietin 1)
- arc3 (amphibian RCA protein 3)
- pdcd10 (programmed cell death 10)
- ebag9 (estrogen receptor binding site associated, antigen, 9)
- irf1 (interferon regulatory factor 1)
- gpx3 (glutathione peroxidase 3)
- sf3b1 (splicing factor 3b subunit 1)
- bet1l (Bet1 golgi vesicular membrane trafficking protein like)
- tgfbr3 (transforming growth factor beta receptor III)
- foxo3 (forkhead box O3)
- axin2 (axin 2)
- rrm2.2 (ribonucleotide reductase M2, gene 2)
- arid1a (AT-rich interaction domain 1A)
- tsg101 (tumor susceptibility 101)
- ptges (prostaglandin E synthase)
